# protein-RNA sequence-specific adaptor activity

Organism: Drosophila melanogaster
Source: Gene Ontology annotations
Aspect: molecular function
Evidence codes: IBA biological aspect of ancestor; IDA direct assay

A protein adaptor activity characterized by the capacity to selectively recognize and interact with RNA molecules in a sequence-specific manner. Entities possessing this activity typically exhibit discerning binding preferences for specific nucleotide sequences within RNA molecules, enabling the identification and engagement of distinct RNA motifs or structural elements. This function is integral to various biological processes, including RNA processing, transport, and regulatory mechanisms, contributing to the specificity and precision of cellular RNA-related activities.

Genes annotated directly (3):
- BicC (Bicaudal C): enables, IDA (has input BicC; has input CCR4-NOT complex; part of negative regulation of translation) PMID:17981137
- roq (roquin): enables, IDA (has input ComplexPortal:CPX-2771; part of nuclear-transcribed mRNA catabolic process, deadenylation-dependent decay) PMID:28165457
- Tis11 (Tis11 zinc finger protein): enables, IBA

Identifier: GO:0160134
Parent terms: is a protein-RNA adaptor activity
